# Reduced number of corneal endothelial cells

Organism: Homo sapiens
Source: Human Phenotype Ontology gene annotations

A reduction in the number of corneal endothelial cells.

Genes with this phenotype in their diseases (8):
- AGBL1 (AGBL carboxypeptidase 1): Fuchs endothelial corneal dystrophy (ORPHA:98974, very frequent)
- COL8A2 (collagen type VIII alpha 2 chain): Posterior polymorphous corneal dystrophy (ORPHA:98973, very frequent); Fuchs endothelial corneal dystrophy (ORPHA:98974, very frequent)
- GRHL2 (grainyhead like transcription factor 2): Posterior polymorphous corneal dystrophy (ORPHA:98973, very frequent)
- OVOL2 (ovo like zinc finger 2): Posterior polymorphous corneal dystrophy (ORPHA:98973, very frequent)
- SLC4A11 (solute carrier family 4 member 11): Fuchs endothelial corneal dystrophy (ORPHA:98974, very frequent)
- TCF4 (transcription factor 4): Fuchs endothelial corneal dystrophy (ORPHA:98974, very frequent)
- VSX1 (visual system homeobox 1): Posterior polymorphous corneal dystrophy (ORPHA:98973, very frequent)
- ZEB1 (zinc finger E-box binding homeobox 1): Posterior polymorphous corneal dystrophy (ORPHA:98973, very frequent); Fuchs endothelial corneal dystrophy (ORPHA:98974, very frequent)

Identifier: HP:0011491
Parent terms: is a Abnormal corneal endothelium morphology
Child terms with annotated genes: Polymorphous posterior corneal dystrophy (1)
